# double-stranded DNA 5'-3' DNA exonuclease activity

Organism: Bos taurus
Source: Gene Ontology annotations
Aspect: molecular function
Evidence codes: IEA electronic annotation

Catalysis of the sequential cleavage of mononucleotides from a free 5' terminus of a double-stranded DNA molecule.

Genes annotated directly (1):
- EXO1 (exonuclease 1): enables, IEA

Identifier: GO:0051908
Synonyms: double-stranded DNA 5'-3' exodeoxyribonuclease activity
Parent terms: is a double-stranded DNA exodeoxyribonuclease activity; is a 5'-3' DNA exonuclease activity
